ENS neurons in Pancreas
Homo sapiens, Enrichr library Descartes Cell Types and Tissue 2021

Set type: marker genes of a cell type
Resource: https://descartes.brotmanbaty.org/bbi/human-gene-expression-during-development/

Genes (187):
TLK2P1, PKP1, TMEM59L, TRIM7, NSG2, CHAT, PCDH10, TTBK1, ODAD2P1, NEFH, DLX3, GAL, GULOP, RIMS1, CDH9, RPL9P7, MAP1B, DLX5, JAKMIP1, TMEM151B, LINC02898, TUBB4A, HCN1, UCHL1-DT, PCDH15,
DRAXIN, DIO1, WFIKKN2, CCDC171, PRPH, PSMA6P1, SCN2A, CNR1, CHRNA3, NBAT1, EPO, OLFM1, INA, NPY, PCDHB2, PHACTR3, DLX6, TLCD3B, LINC00501, PENK, DPYSL5, ISLR2, FTH1P16, NPY2R, DBH,
PHOX2A, MKX, CRABP1, TTC9B, PNCK, CACNA1E, SLC7A11-AS1, KBTBD11-OT1, RIMS3, DOCK4-AS1, TMC3, ASTN2, MDP1, NUDT10, VIP, TUBB2A, RIMS4, DPYSL3, SLC18A3, SERHL, LHFPL3, ITPRID1, PTPRR, ARHGDIG, TUBB2B,
GRP, RET, KIAA0408, LIX1, AKAP6, MLLT11, CLVS2, SYT1, TLX2, GPR22, GTF2IP1, HMX2, NNAT, SLC6A15, OPRD1, GNG3, FAM169BP, ANK2, FSD1, ATP1A3, MIR186, STMN2, OLFM3, NEFL, DOC2A,
POPDC3, MIR137HG, FGF13, DNER, TMEM35A, NRG1, DLL3, SKP1P1, OPRM1, SLCO6A1, ELAVL3, ATCAY, GCNT2P1, RPL24P4, CHRNA7, GRIN1, ATP2B3, HSPA8P11, RN7SL721P, SRRM4, SPIN2B, ZNF843, MTCL3, MYH15, DLX6-AS1,
CNGB1, PLPPR3, KCNH5, FAM131B, GPRIN1, NRSN1, LINC01587, SLC13A1, DGKK, ENO2, TUBA1A, RTN3P1, EML5, CARTPT, MED12L, HECW1, TTC3-AS1, RAB6B, NRG1-IT1, CNTNAP2, FGF17, TUBB3, TRIM67, UCHL1, SLC10A4,
NOS1, UNC5C, HHLA1, TMEM171, PCBP3, GPC6-AS2, SLC25A41, RPL21P2, HTR4, RNU2-22P, SYNGR3, JPH3, AMER2, DSCAM, PIRAT1, JAKMIP3, APC2, ABCA12, ELAVL4, BUB3, VAT1L, CHD5, RGMB, PIRT, SEMA3E,
SULT4A1, FAM163A, MIAT, KCNIP4, KIF5A, CTXN2, GAP43, CECR7, CDIPTOSP, SYT9, HRH3, STMN4
